Gene-disease associations from all sources, text mining included, DisGeNET
Organism: Homo sapiens

SKELETAL DYSPLASIA WITH ACANTHOSIS NIGRICANS: FGFR3
SKIN CREASES, CONGENITAL SYMMETRIC CIRCUMFERENTIAL, 1: TUBB, MAPRE2
SKIN CREASES, CONGENITAL SYMMETRIC CIRCUMFERENTIAL, 2: MAPRE2
SKIN/HAIR/EYE PIGMENTATION 2, RED HAIR/FAIR SKIN: MC1R
SKIN/HAIR/EYE PIGMENTATION 3, BLUE/GREEN EYES: TYR
SKIN/HAIR/EYE PIGMENTATION, VARIATION IN, 1: OCA2, HERC2
SKIN/HAIR/EYE PIGMENTATION, VARIATION IN, 3 (disorder): TYR
SKIN/HAIR/EYE PIGMENTATION, VARIATION IN, 5 (disorder): SLC45A2
SKIN/HAIR/EYE PIGMENTATION, VARIATION IN, 9 (disorder): ASIP
SKRABAN-DEARDORFF SYNDROME: WDR26
SLE flare: C3, CRP, HTR1A, IL6, HAMP
SLE glomerulonephritis syndrome, WHO class IV: IFNG
SLE-like symptoms: SERPING1, IL10, IRF5
SMITH DISEASE: TGFBR1
SMITH-KINGSMORE SYNDROME: MTOR
SMITH-MCCORT DYSPLASIA: DYM, RAB33B, CXCL17
SMITH-MCCORT DYSPLASIA 2: RAB33B
SNIJDERS BLOK-CAMPEAU SYNDROME: CHD3
SODIUM SERUM LEVEL QUANTITATIVE TRAIT LOCUS 1: TRPV4
SOLUBLE INTERLEUKIN-6 RECEPTOR, SERUM LEVEL OF, QUANTITATIVE TRAIT LOCUS: IL6R
SOTOS SYNDROME 1: NSD1
SPASTIC ATAXIA 4, AUTOSOMAL RECESSIVE: MTPAP
SPASTIC ATAXIA 5, AUTOSOMAL RECESSIVE: AFG3L2, TUBB6
SPASTIC ATAXIA 8, AUTOSOMAL RECESSIVE, WITH HYPOMYELINATING LEUKODYSTROPHY: NKX6-2
SPASTIC PARAPLEGIA 12, AUTOSOMAL DOMINANT (disorder): RTN2, PPM1N
SPASTIC PARAPLEGIA 14, AUTOSOMAL RECESSIVE (disorder): SPG14
SPASTIC PARAPLEGIA 16, X-LINKED (disorder): SPG16
SPASTIC PARAPLEGIA 18, AUTOSOMAL RECESSIVE (disorder): ERLIN2
SPASTIC PARAPLEGIA 19, AUTOSOMAL DOMINANT (disorder): SPG19
SPASTIC PARAPLEGIA 23 (disorder): DSTYK
SPASTIC PARAPLEGIA 24, AUTOSOMAL RECESSIVE (disorder): SPG24
SPASTIC PARAPLEGIA 26, AUTOSOMAL RECESSIVE (disorder): B4GALNT1
SPASTIC PARAPLEGIA 27, AUTOSOMAL RECESSIVE (disorder): SPG27
SPASTIC PARAPLEGIA 28, AUTOSOMAL RECESSIVE (disorder): DDHD1
SPASTIC PARAPLEGIA 29, AUTOSOMAL DOMINANT: SPG29
SPASTIC PARAPLEGIA 30, AUTOSOMAL RECESSIVE (disorder): KIF1A
SPASTIC PARAPLEGIA 31, AUTOSOMAL DOMINANT: REEP1, SPAST
SPASTIC PARAPLEGIA 32, AUTOSOMAL RECESSIVE: SPG32, ATL1
SPASTIC PARAPLEGIA 34, X-LINKED (disorder): SPG34
SPASTIC PARAPLEGIA 36, AUTOSOMAL DOMINANT: SPG36
